Organism: Homo sapiens
Source: Enrichr library Azimuth 2023
Set type: marker genes of a cell type
Resource: https://azimuth.hubmapconsortium.org/

Genes (9):
- KLRC1 (killer cell lectin like receptor C1)
- CD160 (CD160 molecule)
- XCL1 (X-C motif chemokine ligand 1)
- TRDC (T cell receptor delta constant)
- KLRF1 (killer cell lectin like receptor F1)
- XCL2 (X-C motif chemokine ligand 2)
- GZMM (granzyme M)
- KLRB1 (killer cell lectin like receptor B1)
- KLRD1 (killer cell lectin like receptor D1)

Gene set: Bone Marrow-L2-Innate Lymphoid Cell
